GO term: basal cortex
Species: Drosophila melanogaster
Database: Gene Ontology annotations
Description: The region that lies just beneath the plasma membrane on the basal edge of a cell.
Identifier: GO:0045180
Parent terms: is a cell cortex region; part of basal part of cell
Aspect: cellular component
Evidence codes: IBA biological aspect of ancestor; IDA direct assay; TAS traceable author statement

Genes annotated directly (13):
- Abi (Abelson interacting protein): located in, IDA PMID:26903538
- Apc2 (Adenomatous polyposis coli 2): located in, IDA PMID:24257623
- brat (brain tumor): located in, IDA PMID:16564014
- CG42399 (uncharacterized protein): is active in, IBA
- chb (chromosome bows): is active in, IBA
- ck (crinkled): located in, IDA PMID:25236597
- mira (miranda): located in, TAS PMID:11117747; IDA PMID:18054329; IDA PMID:9888987
- mud (mushroom body defect): located in, IDA PMID:17726110
- pros (prospero): located in, IDA PMID:16564014; IDA PMID:9267024; IDA PMID:9888987
- stau (staufen): located in, IDA PMID:29580384; IDA PMID:9888987
- strat (stratum): located in, IDA PMID:28228250
- Syp (Syncrip): located in, IDA PMID:29580384
- zip (zipper): located in, IDA PMID:33037125
